# Heatr3

Organism: Mus musculus
Source: miEAA, miRTarBase mature

microRNAs (3):
mmu-miR-15a-5p, mmu-miR-34b-5p, mmu-miR-541-5p
